PMC4686761-ncomms10068-s3.xlsx-S2D-NSC Down overlap-Supplementary Data 2D - Expression Of Genes In NSC Down-Regulated 2 Fold Change In Both MSC PTEN- - Vs MSC PTEN And NSC PTEN- - Vs NSC PTEN
Homo sapiens, Enrichr library Rummagene signatures

Study: PMC4686761
Set type: gene sets mined from supplementary tables of open-access papers
Resource: https://rummagene.com/

Labelled down (28):
- ABCA5 (ATP binding cassette subfamily A member 5)
- AFF3 (ALF transcription elongation factor 3)
- COL3A1 (collagen type III alpha 1 chain)
- COLEC12 (collectin subfamily member 12)
- DCN (decorin)
- DPPA4 (developmental pluripotency associated 4)
- EBF1 (EBF transcription factor 1)
- EBF2 (EBF transcription factor 2)
- EDNRA (endothelin receptor type A)
- FST (follistatin)
- GLI1 (GLI family zinc finger 1)
- HAS2 (hyaluronan synthase 2)
- KIF26B (kinesin family member 26B)
- LRIG3 (leucine rich repeats and immunoglobulin like domains 3)
- NCKAP5 (NCK associated protein 5)
- NLGN1 (neuroligin 1)
- NPTX1 (neuronal pentraxin 1)
- NRP1 (neuropilin 1)
- PAPLN (papilin, proteoglycan like sulfated glycoprotein)
- PCOLCE (procollagen C-endopeptidase enhancer)
- PTN (pleiotrophin)
- RUNX1T1 (RUNX1 partner transcriptional co-repressor 1)
- SLC43A3 (solute carrier family 43 member 3)
- SLIT2 (slit guidance ligand 2)
- STK32B (serine/threonine kinase 32B)
- SULF1 (sulfatase 1)
- TSHZ1 (teashirt zinc finger homeobox 1)
- VCAM1 (vascular cell adhesion molecule 1)
